GO term: diacylglycerol catabolic process
Species: Mus musculus
Database: Gene Ontology annotations
Description: The chemical reactions and pathways resulting in the breakdown of diacylglycerol, a glyceride in which any two of the R groups (positions not specified) are acyl groups while the remaining R group can be either H or an alkyl group.
Identifier: GO:0046340
Synonyms: diacylglycerol breakdown; diacylglycerol catabolism; diacylglycerol degradation; diglyceride catabolism
Parent terms: is a diacylglycerol metabolic process; is a acylglycerol catabolic process
Aspect: biological process
Evidence codes: IBA biological aspect of ancestor; IDA direct assay; IEA electronic annotation; IMP mutant phenotype; ISO sequence orthology; ISS sequence or structural similarity

Genes annotated directly (7):
- Aadac (arylacetamide deacetylase): involved in, IDA PMID:19654421; IBA
- Apoa2 (apolipoprotein A-II): involved in, IEA; ISO
- Dagla (diacylglycerol lipase, alpha): involved in, ISS; IBA; IEA; ISO
- Daglb (diacylglycerol lipase, beta): involved in, IBA
- Dgkd (diacylglycerol kinase, delta): involved in, IMP PMID:17021016
- Lipe (lipase E, hormone sensitive type): acts upstream of or within, IMP PMID:11717312; IDA PMID:16804080 | involved in, IDA PMID:23066022
- Plb1 (phospholipase B1): involved in, ISO; IEA
